# chronic conjunctivitis

Organism: Rattus norvegicus
Source: Rat Genome Database disease ontology annotations
Evidence codes: IMP mutant phenotype; ISO sequence orthology

Long term inflammation of the conjunctiva, caused by a variety of agents.

Genes annotated directly (3):
- Fas (Fas cell surface death receptor): ISO PMID:9990333
- Lamp2 (lysosome associated membrane protein 2): IMP PMID:29720683
- Lamp2<em1>: IMP PMID:29720683

Further genes annotated to more specific terms (28):
Muc4, Ifng, Irf1, Cyp2c6, Itpr1, Ccl5, Il13, Osmr, Il1rn, Ccl2, Ccl7, Lck, Npsr1, Tgfb1, Il3, Tlr4, Ccr3, Tlr9, Icam1, Tnc, Pla2g2a, Ccl11, Muc2, Il1b, Muc1,
Il4r, Tlr2, Il10

Identifier: DOID:2475
Parent terms: is a conjunctivitis
Child terms with annotated genes: allergic conjunctivitis (28)
